microRNA set: glycine transport (GO:0015816)
Species: Mus musculus
Database: miEAA, GO Annotations indirect mature

microRNAs (44):
mmu-miR-431-5p mmu-miR-466j mmu-miR-669h-5p mmu-miR-694 mmu-miR-466m-5p mmu-miR-466i-3p mmu-miR-466l-5p mmu-miR-665-3p mmu-miR-1195 mmu-miR-3089-5p mmu-miR-466d-5p mmu-miR-362-3p mmu-miR-19b-3p mmu-miR-706 mmu-miR-344c-3p mmu-miR-466h-5p mmu-miR-1843a-3p mmu-miR-129-5p mmu-miR-450b-5p mmu-miR-804 mmu-miR-10a-5p mmu-miR-329-3p mmu-miR-669m-5p mmu-miR-669e-5p mmu-miR-194-5p
mmu-miR-344-3p mmu-miR-10b-5p mmu-miR-490-5p mmu-miR-149-5p mmu-miR-339-5p mmu-miR-136-5p mmu-miR-759 mmu-miR-466i-5p mmu-miR-466o-3p mmu-miR-466f-3p mmu-miR-692 mmu-miR-26a-5p mmu-miR-3082-5p mmu-miR-466n-5p mmu-miR-7b-5p mmu-miR-466m-3p mmu-miR-377-3p mmu-miR-17-5p mmu-miR-466k
